Set: Hemiplegia
Species: Homo sapiens
Database: Harmonizome dataset CTD Gene-Disease Associations
Link: http://ctdbase.org/detail.go?type=disease&acc=MESH:D006429
Set type: disease
Association: gene-disease associations by manual literature curation
Measurement: association by literature curation

Genes (22):
CGA BCL2 IL6 TNF BAX CASP3 EGR1 ABCB1 TP53 CAT SOD2 GAD1 CTSL FOS PRL BCL2L1 BDNF RELA ABCC1 CRH HMOX1 IL23A
